# normal histone H4-K20 trimethylation during mitotic G2/M phase

Organism: Schizosaccharomyces pombe
Source: PomBase single-locus phenotype annotations

A cellular process phenotype observed during the G2/M phase of the mitotic cell cycle in which trimethylation of lysine at position 20 of histone H4 is normal (i.e. indistinguishable from wild type).

Genes whose perturbation gives this phenotype (1):
- set2 (histone lysine H3-K36 methyltransferase Set2): set2delta (deletion, Western blot assay) PMID:27268234

Identifier: FYPO:0008223
Parent terms: is a normal histone H4-K20 monomethylation during vegetative growth
